# PMC7744622 F3

Organism: Homo sapiens
Source: Enrichr library PFOCR Pathways 2023
Set type: genes read from a pathway figure of a published paper
Resource: https://pfocr.wikipathways.org/

Genes (15):
- AMBRA1 (autophagy and beclin 1 regulator 1)
- ATG101 (autophagy related 101)
- ATG13 (autophagy related 13)
- ATG14 (autophagy related 14)
- BCL2 (BCL2 apoptosis regulator)
- MLST8 (MTOR associated protein MLST8)
- MTOR (mechanistic target of rapamycin kinase)
- PDK1 (pyruvate dehydrogenase kinase 1)
- PIK3C3 (phosphatidylinositol 3-kinase catalytic subunit type 3)
- PTEN (phosphatase and tensin homolog)
- RHEB (Ras homolog, mTORC1 binding)
- RICTOR (RPTOR independent companion of MTOR complex 2)
- TSC1 (TSC complex subunit 1)
- TSC2 (TSC complex subunit 2)
- ULK1 (unc-51 like autophagy activating kinase 1)

Study: PMC7744622
